# acatalasia

Organism: Homo sapiens
Source: GenCC gene-disease validity submissions

Genes (1):
- CAT (catalase): moderate (autosomal recessive, ClinGen) PMID:2308162 PMID:8349109; strong (autosomal recessive, Labcorp Genetics (formerly Invitae)) PMID:2308162 PMID:11001624; supportive (autosomal recessive, Orphanet) PMID:11001624

Identifier: MONDO:0013571
